Organism: Mus musculus
Source: Mouse Genome Informatics, Mammalian Phenotype annotations of single-gene genotypes

Genes whose perturbation gives this phenotype (3):
- Mycn (Mycn proto-oncogene, bHLH transcription factor): Mycn<tm1Par>/Mycn<tm1Par> PMID:1459449
- Osr1 (odd-skipped related transcription factor 1): Osr1<tm1Jian>/Osr1<tm1Jian> PMID:16790474
- Pax2 (paired box 2): Pax2<tm1Pgr>/Pax2<tm1Pgr> PMID:8575306

Phenotype: abnormal mesonephric mesenchyme morphology
any structural anomaly of the embryonic connective tissue made up of loosely aggregated mesenchymal cells, supported by interlaminar jelly, that gives rise to the developing mesonephros
Identifier: MP:0010986
Parent terms: is a abnormal kidney mesenchyme morphology
